NACC2 (NACC family member 2)
Homo sapiens, ChEA3 tissue library, ovary

Content: genes co-expressed with the factor in samples of this tissue

Co-expressed genes (300):
ZNF638, CTC1, KLHL21, MIB2, PKD1P1, CTBP1, CSKMT, IDUA, RXRA, NOTCH1, CDC5L, DGKQ, ASPNAT, PKD1P6, AP2A2, LRPAP1, CICP14, CLCN7, PTPRS, KDM4B, LRP5, MEGF6, MAPK9, KCNG3, PIGQ,
TRAPPC5, WDR24, TSC2, TNRC18, PLXND1, SCAP, HS6ST1P1, FCGR2A, ZNF75A, NCOR2, ADCY7, SNHG33, WFS1, PNPLA6, GTPBP6, MED16, MAN1B1, STAB1, AHDC1, RBM14-RBM4, SGSH, RP11-1212A22.1, SLC12A7, CTDSP1, ADGRA2,
RP13-13A3.1, VPS51, SBF1, TELO2, RP4-539M6.18, FURIN, DPP9, FOXO3B, OGFOD3, SETD1B, RP11-20I23.3, NOTCH3, SLC26A1, INTS1, MTRNR2L4, SIAE, GLIS2, MAPK8IP3, MXD4, NPEPL1, HCFC1, ABHD16B, AMDHD2, ULK1, PCNX3,
GAK, VASN, TTYH3, LIMS2, INPP5E, ATP13A1, HDAC4, ZNF316, SH3TC1, ADAMTS10, E4F1, ADRA2C, RAB11B, ATN1, VEGFB, HNRNPA1P41, FBXL14, CPLANE2, FGFRL1, ZNF710, FZR1, TNFRSF1A, WDR13, PLXNA1, SLIT1,
FAAP100, ZBTB46, MTRNR2L3, ZBTB45P1, LZTR1, USH1G, NEURL4, TCEA2, DNAAF5, UNKL, PRR12, NDUFS7, CASKIN1, DUX4L33, SLC45A4, C19orf48P, ANAPC2, ADCY9, CAPN15, OBSCN, NPHP4, TBCD, NELFB, ARHGEF10L, RNH1,
DNAJC5, ARHGEF17, LRP1, CYBC1, RTEL1-TNFRSF6B, ARFRP1, PARP10, PIGL, CACNA2D2, TPST2, PREX1, RNPEPL1, AC016739.2, FBLN2, TAF1D, SPSB3, ATP13A2, GRK2, EFEMP2, VPS18, FOXK1, MDGA1, ECI1, TSSK2, RFX1,
ABCA2, POR, CELSR1, JMJD4, PTPN23, CLDN5, PHRF1, IFT140, TYMP, TMEM175, VWF, TBC1D22A, ZNF618, PGAP3, DTX2P1, FAM193A, TNFRSF14, SHC2, LRP3, MAMDC4, ZGPAT, TRAPPC12, RP11-361M10.3, APBA2, VWA1,
EHMT1, RPTOR, FBXL15, MYO9B, TMEM39B, PLXNB2, SLC38A10, FCGRT, DTX1, NAA60, ADAMTS13, REM2, LRRC75B, TNK2, D2HGDH, DGCR2, WDR90, MAP3K11, CSPG4P10, TNFRSF25, RP11-262H14.5, CD248, BCL9L, ARVCF, MAN2B2,
HDAC10, WDR86, ABTB1, LLGL1, ADAMTS7, ABHD8, FAM20C, PITPNM1, ERF, KIAA2013, AC127070.1, CTD-2192J16.24, GPR17, EPHB4, MNT, SEMA4C, CENPVL3, ADAMTSL2, SHANK3, FLRT1, WDR6, ZBED1, AC079112.1, CCM2, MGAT1,
CORO7, GAS6, SCAND3, GATD3, IRF2BPL, MOB2, PEX10, HINT3, TESK1, BRD4, LRRC25, INF2, PACS2, MEF2D, MGAT4B, PLXNB1, JMJD7-PLA2G4B, CSK, RP13-279N23.2, CPNE6, CACFD1, TMC5, MAP1S, CHPF, AC007192.4,
CRB2, HDAC5, CNNM3, H6PD, BTBD2, ZNF517, DAB2IP, TKFC, DENND4B, DIP2A, KEAP1, IGFALS, NACC1, HNRNPA1L3, WASH3P, CRAMP1, CCDC78, PRKD2, RBMX, RUNDC3B, ADAMTS2, RAI1, TYK2, GAS1, PDGFRB,
UNC5B, CROCCP2, CHFR, CALHM2, ZBTB12, ARMC5, CPNE1, ABCC10, SIPA1, RAB43, GMPPB, CASKIN2, ITGB2, RP11-20I23.1, NOTUM, ARFGAP1, COL6A2, ARHGAP39, SLC15A3, HES7, TMEM201, MINK1, ALG12, ENGASE, SIX5
